# behavioral response to pain

Organism: Gallus gallus
Source: Gene Ontology annotations
Aspect: biological process
Evidence codes: IBA biological aspect of ancestor; IEA electronic annotation

Any process that results in a change in the behavior of an organism as a result of a pain stimulus. Pain stimuli cause activation of nociceptors, peripheral receptors for pain, include receptors which are sensitive to painful mechanical stimuli, extreme heat or cold, and chemical stimuli.

Genes annotated directly (4):
- LOC395944 (voltage-gated sodium channel SNS): involved in, IEA
- SLC45A4 (solute carrier family 45 member 4): involved in, IEA
- MTOR (mechanistic target of rapamycin): involved in, IEA
- LPAR5 (lysophosphatidic acid receptor 5): involved in, IBA

Identifier: GO:0048266
Synonyms: behavioural response to pain
Parent terms: is a behavior; is a response to pain
